Organism: Mus musculus
Source: Mouse Genome Informatics, Mammalian Phenotype annotations of single-gene genotypes

Genes whose perturbation gives this phenotype (102):
- Atrx (ATRX, chromatin remodeler): Atrx<tm1Enl>/Atrx<tm1Enl> PMID:20865721
- Comt (catechol-O-methyltransferase): Comt<tm2(COMT)Xzho>/Comt<tm2(COMT)Xzho> PMID:24509724
- Phf6 (PHD finger protein 6): Phf6<em1Azbi>/Y PMID:30403997
- Mapt (microtubule-associated protein tau): Mapt<tm3(Hdac2)Jae>/Mapt<tm3(Hdac2)Jae> PMID:19424149; Mapt<tm1(EGFP)Klt>/Mapt<tm1(EGFP)Klt> PMID:24913895
- Nrep (neuronal regeneration related protein): Nrep<tm1Wcw>/Nrep<tm1Wcw> PMID:18616608
- Gatad2b (GATA zinc finger domain containing 2B): Gatad2b<tm1a(EUCOMM)Hmgu>/Gatad2b<+> PMID:38238293
- Ythdf1 (YTH N6-methyladenosine RNA binding protein 1): Ythdf1<em1Chhe>/Ythdf1<em1Chhe> PMID:30401835
- Gria1 (glutamate receptor, ionotropic, AMPA1 (alpha 1)): Gria1<em1(IMPC)H>/Gria1<em1(IMPC)H>
- Homer1 (homer scaffolding protein 1): Homer1<tm1Kino>/Homer1<tm1Kino> PMID:19265511
- Arx (aristaless related homeobox): Arx<tm1.1Jno>/Y PMID:19587282; Arx<tm1.1Ics>/Y PMID:29659809
- Zic2 (zinc finger protein of the cerebellum 2): Zic2<tm1Jaru>/Zic2<+> PMID:22355535
- Tspan7 (tetraspanin 7): Tspan7<tm1Mpass>/Tspan7<tm1Mpass> PMID:28968657
- Chrna2 (cholinergic receptor nicotinic alpha 2 subunit): Chrna2<tm1Jbou>/Chrna2<tm1Jbou> PMID:28507032; Chrna2<tm1.1Slot>/Chrna2<tm1.1Slot> PMID:28507032
- Zdhhc5 (zinc finger, DHHC domain containing 5): Zdhhc5<Gt(RRD153)Byg>/Zdhhc5<Gt(RRD153)Byg> PMID:20178993
- Kdm5c (lysine demethylase 5C): Kdm5c<tm1.2Yshi>/Y PMID:26804915
- Fgf13 (fibroblast growth factor 13): Fgf13<em1Xuzh>/Y PMID:34184986
- Nsmf (NMDA receptor synaptonuclear signaling and neuronal migration factor): Nsmf<tm1.2Mrkr>/Nsmf<tm1.2Mrkr> PMID:26977770
- Rnf19a (ring finger protein 19A): Rnf19a<Gt(OST244733)Lex>/Rnf19a<Gt(OST244733)Lex> PMID:26553645
- Slc6a8 (solute carrier family 6 (neurotransmitter transporter, creatine), member 8): Slc6a8<tm1.2Clar>/Y PMID:21249153
- Dipk1c (divergent protein kinase domain 1C): Dipk1c<em1Yxy>/Dipk1c<em1Yxy> PMID:35858575
- Camk4 (calcium/calmodulin-dependent protein kinase IV): Camk4<tm1Tsmi>/Camk4<tm1Tsmi> PMID:20209163
- Klf9 (Kruppel-like transcription factor 9): Klf9<tm1Yfk>/Klf9<tm1Yfk> PMID:12640131
- Tmem108 (transmembrane protein 108): Tmem108<tm1Lex>/Tmem108<tm1Lex> PMID:28096412
- Slc2a1 (solute carrier family 2 (facilitated glucose transporter), member 1): Slc2a1<Rgsc200>/Slc2a1<+> PMID:31399478
- Trpv1 (transient receptor potential cation channel, subfamily V, member 1): Trpv1<tm1Jul>/Trpv1<tm1Jul> PMID:17251423
- hipr: hipr/hipr PMID:22948668
- Wwc1 (WW, C2 and coiled-coil domain containing 1): Wwc1<tm1.1Rlh>/Wwc1<tm1.1Rlh> PMID:21943600
- Pgap4 (post-GPI attachment to proteins GalNAc transferase 4): Pgap4<em1Osbir>/Pgap4<em1Osbir> PMID:35151686
- Ptchd1 (patched domain containing 1): Ptchd1<tm2.2Gfng>/Y PMID:27007844
- Ehmt1 (euchromatic histone methyltransferase 1): Ehmt1<tm1Yshk>/Ehmt1<+> PMID:23175442
- Tmem35a (transmembrane protein 35A): Tmem35a<tm1.1(KOMP)Vlcg>/Y PMID:27170659
- Ksr1 (kinase suppressor of ras 1): Ksr1<tm1Shaw>/Ksr1<tm1Shaw> PMID:16731514
- Chrm3 (cholinergic receptor, muscarinic 3, cardiac): Chrm3<tm1Jwe>/Chrm3<tm1Jwe> PMID:20439723; Chrm3<tm1Abt>/Chrm3<tm1Abt> PMID:20439723
- Ftsj1 (FtsJ RNA 2'-O-methyltransferase 1): Ftsj1<tm1Tomik>/Y PMID:33771871
- Grin2a (glutamate receptor, ionotropic, NMDA2A (epsilon 1)): Grin2a<tm1Rsp>/Grin2a<tm1Rsp> PMID:9458051; Grin2a<tm1.1Nhk>/Grin2a<tm1.1Nhk> PMID:23201971
- Shank3 (SH3 and multiple ankyrin repeat domains 3): Shank3<tm2.1Bux>/Shank3<tm2.1Bux> PMID:30302388
- Cdkl5 (cyclin dependent kinase like 5): Cdkl5<tm1.1Joez>/Y PMID:23236174
- Gabbr2 (gamma-aminobutyric acid type B receptor subunit 2): Gabbr2<tm1.1Stmo>/Gabbr2<tm1.1Stmo> PMID:24431439
- Phf8 (PHD finger protein 8): Phf8<tm1.1Cdcn>/Y PMID:29317619
- Tcf4 (transcription factor 4): Tcf4<tm1Zhu>/Tcf4<+> PMID:27568567
- Ccdc88a (coiled coil domain containing 88A): Ccdc88a<tm2.1Mat>/Ccdc88a<tm2.1Mat> PMID:25378165; Ccdc88a<tm1Mat>/Ccdc88a<+> PMID:25378165
- Rps23rg1 (ribosomal protein S23, retrogene 1): Rps23rg1<em1Ywuz>/Rps23rg1<em1Ywuz> PMID:30292394
- Hmbox1 (homeobox containing 1): Hmbox1<em1(IMPC)Tcp>/Hmbox1<em1(IMPC)Tcp>
- Cdc14b (CDC14 cell division cycle 14B): Cdc14b<tm1.2Pzg>/Cdc14b<tm1.2Pzg> PMID:21262768
- Nlgn2 (neuroligin 2): Nlgn2<tm1.1Gchn>/Nlgn2<tm1.1Gchn> PMID:29859117
- Itm2b (integral membrane protein 2B): Itm2b<tm3.1Ldad>/Itm2b<tm3.1Ldad> PMID:21048150; Itm2b<tm1.1Ldad>/Itm2b<tm1.1Ldad> PMID:21048150; Itm2b<tm1.1Ldad>/Itm2b<+> PMID:21098268; 1 more
- Git1 (GIT ArfGAP 1): Git1<tm1.2Rtp>/Git1<tm1.2Rtp> PMID:19383529
- Fuca1 (fucosidase, alpha-L- 1, tissue): Fuca1<tm1Tlub>/Fuca1<tm1Tlub> PMID:27491075
- Insyn1 (inhibitory synaptic factor 1): Insyn1<em1Ssod>/Insyn1<em1Ssod> PMID:31829939
- Gpr75 (G protein-coupled receptor 75): Gpr75<em1Tes>/Gpr75<em1Tes> PMID:36978267
- Shisa7 (shisa family member 7): Shisa7<tm1.2Sasp>/Shisa7<tm1.2Sasp> PMID:29199957
- Pogz (pogo transposable element with ZNF domain): Pogz<em1Tnkw>/Pogz<+> PMID:32103003
- Kif4 (kinesin family member 4): Kif4<em1Noh>/Y PMID:36482480
- Eif4g1 (eukaryotic translation initiation factor 4, gamma 1): Eif4g1<em1Bjbl>/Eif4g1<em1Bjbl> PMID:31999954
- Matr3 (matrin 3): Matr3<em1Tcp>/Matr3<em1Tcp> PMID:33082323
- Rasgrf1 (RAS protein-specific guanine nucleotide-releasing factor 1): Rasgrf1<tm1Kln>/Rasgrf1<tm1Kln> PMID:9384379
- Prkab1 (protein kinase, AMP-activated, beta 1 non-catalytic subunit): Prkab1<tm1b(KOMP)Wtsi>/Prkab1<tm1b(KOMP)Wtsi>
- Upf3b (UPF3 regulator of nonsense transcripts homolog B (yeast)): Upf3b<Gt(IST14619B5)Tigm>/Y PMID:28948974; Upf3b<Gt(IST14619B5)Tigm>/Upf3b<Gt(IST14619B5)Tigm> PMID:28948974; Upf3b<Gt(IST14619B5)Tigm>/Upf3b<+> PMID:28948974
- Hspa4 (heat shock protein family A (Hsp70) member 4): Hspa4<tm1.1Miv>/Hspa4<tm1.1Miv> PMID:20679486
- Itsn1 (intersectin 1 (SH3 domain protein 1A)): Itsn1<Gt(pT1ATGBetageo)1Ruiz>/Itsn1<Gt(pT1ATGBetageo)1Ruiz> PMID:23447614
- Myt1l (myelin transcription factor 1-like): Myt1l<em1Mwer>/Myt1l<+> PMID:35538503
- Ctnnb1 (catenin beta 1): Ctnnb1<Bfc>/Ctnnb1<+> PMID:24614104
- Ubd (ubiquitin D): Ubd<tm1b(EUCOMM)Wtsi>/Ubd<tm1b(EUCOMM)Wtsi>
- Ube2a (ubiquitin-conjugating enzyme E2A): Ube2a<tm1Agr>/Y PMID:26476408
- Kmt2d (lysine (K)-specific methyltransferase 2D): Kmt2d<Gt(RRT024)Byg>/Kmt2d<+> PMID:25273096
- Zfp804a (zinc finger protein 804A): Zfp804a<em1Yqd>/Zfp804a<em1Yqd> PMID:33303946
- Carf (calcium response factor): Carf<tm1.1Aew>/Carf<tm1.1Aew> PMID:20519520
- Arc (activity regulated cytoskeletal-associated protein): Arc<em1Pfw>/Arc<em1Pfw> PMID:31151856
- Ap4e1 (adaptor-related protein complex AP-4, epsilon 1): Ap4e1<tm1b(KOMP)Wtsi>/Ap4e1<tm1b(KOMP)Wtsi>
- Gnpat (glyceronephosphate O-acyltransferase): Gnpat<tm1Just>/Gnpat<tm1Just> PMID:31412538
- Sorbs2 (sorbin and SH3 domain containing 2): Sorbs2<tm1.2Gfng>/Sorbs2<tm1.2Gfng> PMID:26888934
- Nlgn3 (neuroligin 3): Nlgn3<tm1Bros>/Nlgn3<tm1Bros> PMID:19243448
- Gmppa (GDP-mannose pyrophosphorylase A): Gmppa<em1(IMPC)Tcp>/Gmppa<em1(IMPC)Tcp>; Gmppa<tm1d(EUCOMM)Wtsi>/Gmppa<tm1d(EUCOMM)Wtsi> PMID:33755596
- Ube3a (ubiquitin protein ligase E3A): Ube3a<tm1Alb>/Ube3a<+> PMID:24385930; Ube3a<tm1Jwf>/Ube3a<+> PMID:11895368
- Kansl1 (KAT8 regulatory NSL complex subunit 1): Kansl1<tm1b(EUCOMM)Hmgu>/Kansl1<+> PMID:28704368
- Crbn (cereblon): Crbn<tm1.2Jjh>/Crbn<tm1.2Jjh> PMID:21995942
- Stx1a (syntaxin 1A (brain)): Stx1a<tm1Migar>/Stx1a<+> PMID:24136198
- Mecp2 (methyl CpG binding protein 2): Mecp2<tm1.1Joez>/Y PMID:22119903; Mecp2<tm1.1Irsf>/Y PMID:25634563; Mecp2<em1Jlzn>/Y PMID:32469049
- Mmp9 (matrix metallopeptidase 9): Mmp9<tm1Tvu>/Mmp9<tm1Tvu> PMID:16481424
- Adarb2 (adenosine deaminase, RNA-specific, B2): Adarb2<tm1b(KOMP)Mbp>/Adarb2<tm1b(KOMP)Mbp> PMID:29719497
- C1ql3 (C1q-like 3): C1ql3<tm1.2Sud>/C1ql3<tm1.2Sud> PMID:27478018; C1ql3<tm1.2Sud>/C1ql3<+> PMID:27478018
- Ubl7 (ubiquitin-like 7 (bone marrow stromal cell-derived)): Ubl7<em1(IMPC)Tcp>/Ubl7<em1(IMPC)Tcp>
- Atp1a3 (ATPase, Na+/K+ transporting, alpha 3 polypeptide): Atp1a3<Myk>/Atp1a3<+> PMID:26463346
- Babam1 (BRISC and BRCA1 A complex member 1): Babam1<em1(IMPC)Ccpcz>/Babam1<em1(IMPC)Ccpcz>
- Efna3 (ephrin A3): Efna3<tm1Ebp>/Efna3<tm1Ebp> PMID:19592509
- Camk2b (calcium/calmodulin-dependent protein kinase II, beta): Camk2b<tm1Yelg>/Camk2b<tm1Yelg> PMID:21752990
- Nrn1 (neuritin 1): Nrn1<tm1.2Ndiv>/Nrn1<tm1.2Ndiv> PMID:22190461
- Bbs4 (Bardet-Biedl syndrome 4): Bbs4<Gt1Nk>/Bbs4<Gt1Nk> PMID:31479441
- Slc25a18 (solute carrier family 25 (mitochondrial carrier), member 18): Slc25a18<tm1b(KOMP)Wtsi>/Slc25a18<tm1b(KOMP)Wtsi>
- Nexmif (neurite extension and migration factor): Nexmif<em1(IMPC)Tcp>/Y; Nexmif<tm1(KOMP)Wtsi>/Y PMID:31704787
- Kif17 (kinesin family member 17): Kif17<tm1Noh>/Kif17<tm1Noh> PMID:21521616
- Kcnab2 (potassium voltage-gated channel, shaker-related subfamily, beta member 2): Kcnab2<tm1Kmc>/Kcnab2<tm1Kmc> PMID:21209188
- Lrrn4 (leucine rich repeat neuronal 4): Lrrn4<tm1Ami>/Lrrn4<tm1Ami> PMID:15870286
- Scn1a (sodium channel, voltage-gated, type I, alpha): Scn1a<tm1Wac>/Scn1a<+> PMID:22914087
- Cpne6 (copine VI): Cpne6<tm1.1Rueg>/Cpne6<tm1.1Rueg> PMID:27194588
- Sp4 (trans-acting transcription factor 4): Sp4<tm3(Sp4)Krc>/Sp4<tm3(Sp4)Krc> PMID:15558077
- Pgbd5 (piggyBac transposable element derived 5): Pgbd5<em1(IMPC)Tcp>/Pgbd5<em1(IMPC)Tcp>
- Uhrf2 (ubiquitin-like, containing PHD and RING finger domains 2): Uhrf2<em1Yoz>/Uhrf2<em1Yoz> PMID:28115522
- Esr2 (estrogen receptor 2 (beta)): Esr2<tm1Unc>/Esr2<tm1Unc> PMID:16054246
- Tubg1 (tubulin, gamma 1): Tubg1<tm2.1Ics>/Tubg1<+> PMID:31086189
- Grn (granulin): Grn<tm1.1Hiok>/Grn<+> PMID:29382817
- Kcnt1 (potassium channel, subfamily T, member 1): Kcnt1<em8Frk>/Kcnt1<em8Frk> PMID:33113364

Phenotype: impaired contextual conditioning behavior
decrease in the ability of an animal to learn and remember an association between an aversive experience (the unconditioned stimulus (US), usually a shock) and the neutral, unchanging environment (the conditioned stimulus (CS), or the environmental context in this case)
Identifier: MP:0009454
Synonyms: impaired contextual fear conditioning
Parent terms: is a abnormal contextual conditioning behavior; is a impaired conditioning behavior
